Disease: vibratory urticaria
Species: Danio rerio
Database: Alliance of Genome Resources disease annotations
Description: A physical urticaria that is characterized by itching, reddish skin and swelling within minutes of local exposure to dermal vibration and that has material basis in heterozygous mutation in the ADGRE2 gene on chromosome 19p13.
Identifier: DOID:1554
Synonyms: ADGRE2-RELATED CONDITION; AUTOSOMAL DOMINANT VIBRATORY URTICARIA; VBU; VIBRATORY ANGIOEDEMA
Parent terms: is a physical urticaria; is a angioedema
Evidence codes: IEA electronic annotation

Associated genes (1):
- adgre5b.3 (adhesion G protein-coupled receptor E5b, duplicate 3): implicated via orthology, IEA based on ADGRE2 (Hsa)
